neuroendocrine cell
Homo sapiens, Harmonizome dataset TISSUES Text-mining Tissue Protein Expression Evidence Scores

Neuroendocrine cells are cells that receive neuronal input (neurotransmitters released by nerve cells) and, as a consequence of this input, release message molecules (hormones) to the blood. An example of a neuroendocrine cell is the cell of the adrenal medulla which releases adrenalin to the blood. The major center of neuroendocrine integration in the body is found in the hypothalamus and the pituitary gland. Here hypothalamic neurosecretory cells release factors to the blood. (BRENDA Tissue and Enzyme Source Ontology, BTO_0002691)

Set type: tissue
Association: protein-tissue associations from automated text-mining of biomedical literature
Measurement: association by text-mining

Genes (368):
CHGA, GAST, HDC, SST, SYP, GRP, ENO2, SCG2, CALCA, NPS, ATP12A, ATP4A, CHGB, CGB7, CGB3, CGB8, CGB5, CCKBR, RAB3A, SLC18A2, MEN1, NSF, CCK, SCG3, PCSK2,
RPH3A, SCG5, ASCL1, CPE, VAMP2, POMC, STX1A, PTPRN, PCSK1, SCGN, PPY, GHRL, SNAP23, STXBP1, SYT1, RESP18, GCG, HRH2, RAB3B, VGF, PYY, RTN1, NTS, CADPS, FURIN,
NPY, PAM, ADCYAP1, INS, JAKMIP2, UNC13B, NKX2-1, DNAH8, TGOLN2, VIP, SIM1, GAL, NGF, PCSK1N, NCS1, ARF6, STC1, KLK3, VAMP4, CRH, VAMP1, AHSA1, VAPA, TAC1, DNAJC5,
CREM, NEUROD1, NCAM1, SSTR2, CCKAR, AR, PENK, STX6, GRPR, RAB18, B3GAT1, KRT20, KIDINS220, OTP, PTHLH, RAB27A, RAB3C, TPH1, TH, MYO5A, TP53, PLCB3, SYNPR, CREB1, SYTL4,
PLCH1, RAB3D, PLD1, REEP2, GHRH, SSTR1, ATP6AP1, SRRM4, GNRH1, NGEF, CAPS2, SYT4, DBH, SCGB1A1, S100A3, NEUROG3, TRH, PCSK6, FOS, KRT7, SYT7, STX7, ARNT2, YKT6, HMGN2P46,
PTPRD, VAMP3, PTPN12, POU3F2, CHMP3, REG4, SYT3, CYB561, RAPGEF2, ZDHHC2, POFUT1, SYPL1, ARFIP2, INSM2, BRS3, SCFD1, EXPH5, PTH, PDYN, INSRR, ISL1, CARTPT, ITSN1, FOXM1, BHLHA15,
REST, KCNJ3, CGA, ANXA2, TFF2, GFI1, INSM1, PTPN11, RET, MME, INTS1, CALM1, ZKSCAN1, P3H2, DUSP1, HRH3, CALM3, CALM2, DDC, MIA2, DEAF1, CDC42, SLC18A1, MARCHF7, RPS6KA3,
AMPH, SYT9, SRC, SYTL5, RTN4, ZNF23, NSMF, CALB1, MTA1, AVP, TFRC, WASL, SLC17A8, SCN1B, NAPA, SYT5, NOTCH1, ITSN2, PSCA, FGGY, DYNLRB1, VAMP8, UNC13A, SLC17A6, STX4,
CST3, GRIN2D, RAP2B, NRXN1, RAB1B, GPHB5, GSDMB, SCAMP1, SAR1A, ARF3, NAP1L1, SYNGR2, GNA15, GRIN2C, SCN3B, NTF3, CDX2, SV2A, GNA11, YME1L1, HES1, CHRNA4, GHSR, PPIC, NDUFA12,
SDHD, ACP3, NMBR, VIM, PI4KB, MKI67, CD44, ADORA2B, SYN1, SIM2, PGLS, RCVRN, BDNF, NPAS1, COA8, PACS1, SCN11A, RAB5A, TMEM127, SDF4, PTPRB, PHOX2A, MLN, GOLGA4, ADGRL2,
REEP1, PACSIN2, NDUFA5, CUL4B, SLC2A2, ABCA3, ADM, REM2, GSDMA, PDCD2, GATA5, RAPGEF4, SORL1, SLC17A7, CBLIF, MSI2, NFASC, STMN3, CAPRIN2, SNTB2, JUN, SV2C, SLC18A3, RXFP4, VIPR1,
UBN1, PROM1, CXCR2, CACNA1H, STX3, GPHA2, TYRL, TNF, ENO3, GIP, PRL, IL1B, CYTH2, GPC5, DEFB105B, KRT5, SLC2A1, LUM, GALR1, CST2, MTOR, ERG, CHRNB4, RGS12, TG,
ABCC8, TINAG, FLII, KCNMA1, NR3C1, ADGRG4, ALG9, SAMD8, IFNA1, OR51E1, CSN1S1, SERPINA10, NKX2-3, SPOCK1, DDX53, STMN1, APLP2, MSH3, CRYGD, CLCN3, CALR, RCC1, ALCAM, PTPN6, STMN2,
PDCD4, RPS6KB1, CXCL14, CISH, TRPM8, AKT1, DNM3, NMU, IGF1R, GRIA2, TMSB4X, MAP2K1, PSMB1, GLP1R, PNMA2, HCRT, IGF1, PSENEN, CLDN4, NR0B1, SLC5A5, ZFP36L1, MYC, CREBBP, MAPK1,
CXCR1, CCND3, LAMP1, IFNL2, HBEGF, GRM1, TSC2, HRH1, SERPINA1, PIK3CA, HAL, VCL, ANGPT2, RHOQ, MECOM, PDGFRB, KLF10, BCL2L11
